# cul4-ring e3 ubiquitin ligase complex

Organism: Homo sapiens
Source: Harmonizome dataset COMPARTMENTS Text-mining Protein Localization Evidence Scores
Set type: cellular component
Association: protein-cellular component associations from automated text-mining of biomedical literature
Measurement: association by text-mining

A ubiquitin ligase complex in which a cullin from the Cul4 family and a RING domain protein form the catalytic core; substrate specificity is conferred by an adaptor protein. (Gene Ontology, GO_0080008)

Genes (22):
- NAE1 (NEDD8 activating enzyme E1 subunit 1)
- CUL4A (cullin 4A)
- DTL (denticleless E3 ubiquitin protein ligase adapter)
- SUV39H1 (SUV39H1 histone lysine methyltransferase)
- DDB2 (damage specific DNA binding protein 2)
- DDB1 (damage specific DNA binding protein 1)
- STC1 (stanniocalcin 1)
- SAMHD1 (SAM and HD domain containing deoxynucleoside triphosphate triphosphohydrolase 1)
- CUL5 (cullin 5)
- RBX1 (ring-box 1)
- XPC (XPC complex subunit, DNA damage recognition and repair factor)
- CDT1 (chromatin licensing and DNA replication factor 1)
- PAFAH1B1 (platelet activating factor acetylhydrolase 1b regulatory subunit 1)
- PRKN (parkin RBR E3 ubiquitin protein ligase)
- CDC6 (cell division cycle 6)
- DCAF1 (DDB1 and CUL4 associated factor 1)
- APOBEC3G (apolipoprotein B mRNA editing enzyme catalytic subunit 3G)
- DCX (doublecortin)
- DNMT1 (DNA methyltransferase 1)
- DNMT3B (DNA methyltransferase 3 beta)
- CDK1 (cyclin dependent kinase 1)
- TUBA1A (tubulin alpha 1a)
